Organism: Homo sapiens
Source: Enrichr library Rummagene kinases
Set type: gene sets mined from supplementary tables of open-access papers
Resource: https://rummagene.com/

Genes (307):
POU5F1, GATA5, TBX6, RUNX3, FOXP3, POU2F2, TCFL5, HOXC4, SOHLH2, SOX8, OSR2, MSGN1, HMBOX1, VAX2, TFE3, HOXD12, MEF2D, OLIG1, ARNT2, EN2, DLX6, MNT, FOXO4, SIX2, HESX1,
FOXL1, FOXP2, EMX2, MEOX2, BARHL2, ONECUT3, ISX, HIF1A, HOXD13, TWIST1, NR4A2, ESX1, RUNX1, NEUROG2, ONECUT1, HOXC10, DMRTA2, ISL2, YY1, HOXD10, ATF2, TCF7L2, POU3F2, NKX2-5, MYCN,
ZBTB32, BARHL1, SIX1, VSX1, GSX2, LHX5, HEY2, FOXC2, STAT3, POU3F3, MGA, MZF1, POU2F3, BHLHE22, OTX1, PITX2, FOXC1, FOXO3, FIGLA, KLF2, RHOXF1, GCM2, ETV4, CREB1, OTX2,
TEAD2, NKX2-8, MAFA, CEBPA, PITX1, EN1, LHX9, HOXD3, LIN54, PAX4, SMAD5, GATA1, MSC, CUX1, OSR1, JUN, MXI1, LHX6, SRY, FOXP1, FOXI1, EMX1, NFATC1, NFATC4, FOXD1,
FOXF2, SOX2, ALX3, PHOX2A, VAX1, NR1D1, TBX18, HOXA1, HOXC8, HOXB9, POU1F1, FOXD2, VSX2, GSC, DRGX, ATF4, DMRTC2, SOX13, IRF8, IKZF1, NR1I3, SOX9, NFYB, NFATC2, ZNF354C,
CEBPE, ZNF341, MSX2, NOTO, MEF2C, POU3F4, ZBTB7A, GBX2, MSX1, UNCX, NEUROD2, CCDC169-SOHLH2, SREBF2, EHF, IRF5, NEUROD1, TEAD3, PDX1, TBX4, NR5A1, TEAD1, LMX1A, LBX2, ASCL1, HOXB8,
MEOX1, ESRRA, MLX, MEIS3P1, GBX1, SPI1, MNX1, ZNF274, SPIC, GATA6, HOXA5, NEUROG1, HES1, PROP1, PRDM1, HOXA13, HOXC9, SREBF1, PITX3, TCF7L1, ZNF384, RORC, HOXB5, HLTF, LBX1,
BARX1, NFIX, FOXO6, MEIS2, IRF2, CLOCK, BHLHE40, MLXIPL, RFX7, RELB, ETV5, IRF1, OLIG2, GATA3, SOX10, FOXA3, HOXB7, KLF5, OLIG3, ELF3, KLF4, HOXB4, MIXL1, SOX4, MEIS1,
NFATC3, TFEB, CEBPB, SNAI1, HOXA9, CUX2, MSANTD3, GSX1, SOX14, NR2C1, DMRT3, ETV1, RAX, POU5F1B, HOXB2, ATOH7, BHLHE41, HEY1, NKX6-2, GATA2, TBX20, KLF6, FOS, TEAD4, MAFF,
STAT1, NKX6-1, HOXD11, PRRX2, HOXA4, EVX1, ONECUT2, TLX2, HOXD8, HOXB13, PRRX1, TFCP2, HAND2, FOXA1, FOXG1, CDX2, BSX, TCF7, NKX2-2, GMEB2, RUNX2, NFAT5, ZKSCAN5, IRF6, GSC2,
LHX2, TBP, HOXA6, HES2, HOXA10, NR4A1, ZBTB6, MEF2A, DLX5, ELK4, MAX, HOXA2, EVX2, POU2F1, POU6F1, PBX2, HOXB3, FOXK1, MEIS3P2, BHLHE23, SMAD3, VDR, MEIS3, NKX6-3, HOXC11,
MAF, RBPJ, THAP1, HOXB6, LMX1B, CEBPD, BARX2, POU3F1, FOXE1, MAFG, POU6F2, HOXD4, CREB3L4, CDX1, NRL, TBX2, HIC2, TFEC, GABPA, RORB, CDX4, HOXD9, LHX1, FOXK2, HOXA7,
PRDM4, SOX18, GATA4, TBX3, TBX5, ELF5, SOX15

Set: PMC9270577-CTM2-12-e932-s001.xlsx-ROR1-AS1 6-Unnamed 1 ROR1
Study: PMC9270577
